# Dystrophic toenail

Organism: Homo sapiens
Source: Enrichr library DisGeNET
Set type: genes associated with a disease
Resource: https://www.disgenet.org

Genes (16):
COL7A1, FERMT1, GJB2, GJB6, KIF1A, KLHL24, KRT14, KRT74, NECTIN1, NOTCH1, RAB7A, RETREG1, SCN9A, SMARCE1, TP63, WNK1
